Set: hsa-miR-3144-3p
Species: Homo sapiens
Database: Harmonizome dataset TargetScan Predicted Conserved microRNA Targets
Link: http://www.targetscan.org/cgi-bin/targetscan/vert_70/targetscan.cgi?mirg=hsa-miR-3144-3p
Set type: microRNA
Association: target gene-microRNA associations predicted using conserved miRNA seed sequences
Measurement: association by computational motif search

Genes (131):
CTNNA1, SEC22A, MEF2C, CMTM8, CLEC10A, DDX17, PDCD6IP, ASTN1, SH3GLB1, EWSR1, VKORC1L1, ETNK1, FGD6, LOXL3, CASKIN1, FYB2, DENND6A, ABI2, TGFB3, INSIG2, NXPE3, CCNDBP1, ZFAND5, HEPHL1, FAM151B,
TENM3, PTGER4, GRID1, GPCPD1, SGMS2, IFT70A, SEC24D, HKDC1, TCF7L2, CYP24A1, TASOR, MPEG1, CLIC4, PITPNA, FOXF1, PTPN12, SATB2, LDLRAD4, CASD1, HDAC4, TOB2, RPS27L, ZBTB34, B3GALNT2, SALL1,
MTF2, UBE2J1, NRIP1, NCOA2, NEDD4L, ASB7, HNRNPA3, P3H2, ZNF106, PACSIN1, PPM1D, CECR2, TTC28, BRPF3, SHOX2, HIPK3, USP25, TRIM41, NDC1, TOX4, TLL2, PLEKHG7, ZFHX3, RAD23B, INO80D,
GABPA, SRSF3, ANK3, ZFHX4, UQCC1, ST18, NEK7, LPP, ENC1, ACVR2A, HIPK2, CTNNA2, USP31, E2F7, PHIP, BTBD7, AMOTL2, EXOC5, SUSD6, ZRANB1, IRS1, MRTFB, RC3H1, MAF, ACVR1B,
XPO4, RREB1, ONECUT2, SRGAP1, MATR3, NSD1, TENT4A, FLRT2, HELZ, LIMS1, IPO9, GABRA4, RUNX1T1, CAPRIN1, RAPH1, UBN2, KPNA4, SAMD4A, CUX1, C11orf87, NEGR1, BTBD9, NFIA, CLCN5, PI15,
FRS2, GPR26, LCOR, TMOD2, LARP1, DCX
